Organism: Homo sapiens
Source: Enrichr library Rare Diseases AutoRIF Gene Lists
Set type: genes associated with a disease
Resource: https://amp.pharm.mssm.edu/geneshot/

Genes (125):
- BCS1L (BCS1 ubiquinol-cytochrome c reductase complex chaperone)
- SCD (stearoyl-CoA desaturase)
- CCL2 (C-C motif chemokine ligand 2)
- APOE (apolipoprotein E)
- INS (insulin)
- PTGS1 (prostaglandin-endoperoxide synthase 1)
- SRI (sorcin)
- MTOR (mechanistic target of rapamycin kinase)
- AIDA (axin interactor, dorsalization associated)
- SLIRP (SRA stem-loop interacting RNA binding protein)
- FOXRED1 (FAD dependent oxidoreductase domain containing 1)
- SUCLA2 (succinate-CoA ligase ADP-forming subunit beta)
- LBP (lipopolysaccharide binding protein)
- LIPT1 (lipoyltransferase 1)
- IARS2 (isoleucyl-tRNA synthetase 2, mitochondrial)
- LRPPRC (leucine rich pentatricopeptide repeat containing)
- MT-ATP6 (mitochondrially encoded ATP synthase 6)
- NF1 (neurofibromin 1)
- PDHB (pyruvate dehydrogenase E1 subunit beta)
- TTC19 (tetratricopeptide repeat domain 19)
- NDUFS2 (NADH:ubiquinone oxidoreductase core subunit S2)
- GJB2 (gap junction protein beta 2)
- SDHC (succinate dehydrogenase complex subunit C)
- SDHB (succinate dehydrogenase complex iron sulfur subunit B)
- TARDBP (TAR DNA binding protein)
- NDUFS4 (NADH:ubiquinone oxidoreductase subunit S4)
- LDLR (low density lipoprotein receptor)
- NDUFAF5 (NADH:ubiquinone oxidoreductase complex assembly factor 5)
- CD4 (CD4 molecule)
- BOLA3 (bolA family member 3)
- NODAL (nodal growth differentiation factor)
- BAD (BCL2 associated agonist of cell death)
- DNAH5 (dynein axonemal heavy chain 5)
- ECHS1 (enoyl-CoA hydratase, short chain 1)
- POLG (DNA polymerase gamma, catalytic subunit)
- ACAD9 (acyl-CoA dehydrogenase family member 9)
- SURF1 (SURF1 cytochrome c oxidase assembly factor)
- SLC25A46 (solute carrier family 25 member 46)
- TG (thyroglobulin)
- C9orf72 (C9orf72-SMCR8 complex subunit)
- PDHA1 (pyruvate dehydrogenase E1 subunit alpha 1)
- MT-ND1 (mitochondrially encoded NADH dehydrogenase 1)
- SERAC1 (serine active site containing 1)
- ADRB2 (adrenoceptor beta 2)
- ABR (ABR activator of RhoGEF and GTPase)
- STS (steroid sulfatase)
- CASP3 (caspase 3)
- REN (renin)
- CTNNB1 (catenin beta 1)
- AGA (aspartylglucosaminidase)
- SCO1 (synthesis of cytochrome C oxidase 1)
- MGA (MAX dimerization protein MGA)
- SLA (Src like adaptor)
- ARC (activity regulated cytoskeleton associated protein)
- F2 (coagulation factor II, thrombin)
- SCO2 (synthesis of cytochrome C oxidase 2)
- GZMB (granzyme B)
- C3 (complement C3)
- CD46 (CD46 molecule)
- MT-ND5 (mitochondrially encoded NADH dehydrogenase 5)
- RHO (rhodopsin)
- SLC19A3 (solute carrier family 19 member 3)
- ANG (angiogenin)
- SUCLG1 (succinate-CoA ligase GDP/ADP-forming subunit alpha)
- SOD2 (superoxide dismutase 2)
- CCDC40 (coiled-coil domain 40 molecular ruler complex subunit)
- COIL (coilin)
- NDUFAF2 (NADH:ubiquinone oxidoreductase complex assembly factor 2)
- FH (fumarate hydratase)
- CACNA1A (calcium voltage-gated channel subunit alpha1 A)
- COX10 (cytochrome c oxidase assembly factor heme A:farnesyltransferase COX10)
- CCDC39 (coiled-coil domain 39 molecular ruler complex subunit)
- PIP (prolactin induced protein)
- IL17C (interleukin 17C)
- CIC (capicua transcriptional repressor)
- GJB3 (gap junction protein beta 3)
- OPA3 (outer mitochondrial membrane lipid metabolism regulator OPA3)
- PGD (phosphogluconate dehydrogenase)
- UNC13A (unc-13 homolog A)
- PDC (phosducin)
- NDUFS7 (NADH:ubiquinone oxidoreductase core subunit S7)
- LIAS (lipoic acid synthetase)
- CHAT (choline O-acetyltransferase)
- COQ2 (coenzyme Q2, polyprenyltransferase)
- SOD1 (superoxide dismutase 1)
- MT-ND3 (mitochondrially encoded NADH dehydrogenase 3)
- NDUFV1 (NADH:ubiquinone oxidoreductase core subunit V1)
- PGC (progastricsin)
- OPA1 (OPA1 mitochondrial dynamin like GTPase)
- NDUFA1 (NADH:ubiquinone oxidoreductase subunit A1)
- CA2 (carbonic anhydrase 2)
- PKP1 (plakophilin 1)
- MAK (male germ cell associated kinase)
- HP (haptoglobin)
- NDUFAF6 (NADH:ubiquinone oxidoreductase complex assembly factor 6)
- DLD (dihydrolipoamide dehydrogenase)
- NDUFS8 (NADH:ubiquinone oxidoreductase core subunit S8)
- NDUFS3 (NADH:ubiquinone oxidoreductase core subunit S3)
- IL10 (interleukin 10)
- COX15 (cytochrome c oxidase assembly factor COX15)
- SDHAF1 (succinate dehydrogenase complex assembly factor 1)
- TMEM70 (transmembrane protein 70)
- MTRFR (mitochondrial translation release factor in rescue)
- TNF (tumor necrosis factor)
- NUCLEOLIN (nucleolin multifunctional protein)
- MARCO (macrophage receptor with collagenous structure)
- MT-ND6 (mitochondrially encoded NADH dehydrogenase 6)
- MFN2 (mitofusin 2)
- PDHX (pyruvate dehydrogenase complex component X)
- MT-ATP8 (mitochondrially encoded ATP synthase 8)
- MTFMT (mitochondrial methionyl-tRNA formyltransferase)
- SRM (spermidine synthase)
- PRKN (parkin RBR E3 ubiquitin protein ligase)
- CNTF (ciliary neurotrophic factor)
- DNAI1 (dynein axonemal intermediate chain 1)
- NDUFS1 (NADH:ubiquinone oxidoreductase core subunit S1)
- HIBCH (3-hydroxyisobutyryl-CoA hydrolase)
- COX17 (cytochrome c oxidase copper chaperone COX17)
- DNAH11 (dynein axonemal heavy chain 11)
- SPG7 (SPG7 matrix AAA peptidase subunit, paraplegin)
- SDHA (succinate dehydrogenase complex flavoprotein subunit A)
- TFAM (transcription factor A, mitochondrial)
- COL7A1 (collagen type VII alpha 1 chain)
- TPK1 (thiamin pyrophosphokinase 1)
- SDHD (succinate dehydrogenase complex subunit D)

Gene list: Leigh syndrome
